Organism: Saccharomyces cerevisiae S288C
Source: Alliance of Genome Resources disease annotations
Evidence codes: IEA electronic annotation

Associated genes (1):
- COX13 (cytochrome c oxidase subunit VIa): implicated via orthology, IEA based on COX6A2 (Hsa)

Disease: mitochondrial complex IV deficiency nuclear type 18
A COX deficiency, benign infantile mitochondrial myopathy that has material basis in homozygous or compound heterozygous mutation in the COX6A2 gene on chromosome 16p11.2.
Identifier: DOID:0070503
Synonyms: COX6A2-related condition; MC4DN18
Parent terms: is a autosomal recessive disease; is a COX deficiency, benign infantile mitochondrial myopathy
